Organism: Homo sapiens
Source: Enrichr library Azimuth 2023
Set type: marker genes of a cell type
Resource: https://azimuth.hubmapconsortium.org/

Genes (9):
- ACSM2A (acyl-CoA synthetase medium chain family member 2A)
- ACSM2B (acyl-CoA synthetase medium chain family member 2B)
- CLDN10 (claudin 10)
- CRYL1 (crystallin lambda 1)
- ERRFI1 (ERBB receptor feedback inhibitor 1)
- SLC13A3 (solute carrier family 13 member 3)
- SLC2A9 (solute carrier family 2 member 9)
- SLC5A12 (solute carrier family 5 member 12)
- SUGCT (succinyl-CoA:glutarate-CoA transferase)

Gene list: Kidney-L2-Proximal Tubule Epithelial Segment 2
